Organism: Homo sapiens
Source: Harmonizome dataset Phosphosite Textmining Biological Term Annotations
Set type: biological term
Association: protein-biological term associations by occurrence of biological term in abstracts of publications describing phosphosite on protein
Measurement: association by text-mining

Genes (608):
INCENP, CDT1, PLK1, PTTG2, NR3C1, PRC1, JAK1, ZNF148, ABL1, CDC20, CHUK, EWSR1, VHL, BARD1, EIF4B, LCK, SHOX, PINX1, MCM4, CCND3, CEP164, MET, ERCC6L, YBX1, RPA2,
TICRR, VDAC1, PCNT, PELP1, PXN, PER2, NCAPD3, NCAPG, EPOR, HSPB1, EZH2, SNCA, CHMP4C, CLSPN, FOXO1, CCNE2, ID3, DSN1, MPLKIP, VAMP2, BUB1B, PKMYT1, MTOR, NFAT5, SRC,
EPAS1, TPT1, H4C1, TLX1, VIM, WWTR1, FBXO43, BRCA1, USP10, FBXO4, MCL1, POLR2A, ACACA, POLM, PPP2R5C, ATF2, CDC7, TOP2A, CEP55, PIN1, CCND1, MYCL, RNF7, TP53, SH3BP2,
SLBP, WWC1, STRAP, TOB1, RAD17, KRT8, RPS6KA1, CDCA8, MYL12B, FEN1, NEDD1, LATS1, TNKS, NOTCH1, DLGAP5, CNTROB, JUNB, DYRK2, DTL, AVEN, DYNLL1, PML, POU2F1, STK3, PPP1R1B,
KIF11, CDK4, CDK1, USP7, FUS, LATS2, ERBB2, KAT5, TP63, PDPK1, H2AX, CDC37, MAPK8, MAD1L1, TERF1, MDM2, MYB, ANXA2, NUDC, FLT3, MAP2K4, ASF1B, STAT5A, PRKCI, DNMT1,
RAD1, FANCG, FBXO5, DUSP1, NSD2, STAT5B, STAG2, NUSAP1, RB1, KIF23, TDP1, CEP250, PPP1R12A, FBXW7, ZNHIT1, NBN, RPS6KA5, STAT1, CDC25A, ELK3, BRF1, BCL2, RAF1, CENPU, MAPKAPK2,
SMC3, XRCC3, LGALS3, EEF2K, DYNC1I2, EIF2S1, SUGT1, SRF, ARHGAP35, PTMA, GADD45GIP1, IL4R, SPIN1, LMNB2, SDC4, TOPBP1, AURKA, TK1, PRPF19, ALYREF, STMN1, CBL, GMNN, UBA1, RAD50,
SYN1, NSFL1C, TSC2, SIRT2, MAP3K20, TELO2, PBK, NDRG1, MOB1B, LAT, RPTOR, BID, AKT1, MYOD1, MARK3, RET, KAT7, DAXX, NHEJ1, MDC1, TRIM28, GOLGA2, H3-3A, RBL1, KIF20B,
ING1, FBXW5, ATR, KLF5, RUNX2, LYN, XRCC5, MAPK11, BIRC5, EIF4EBP1, DVL2, PRKCQ, VASP, RRM2B, TSPY1, RPS6KB1, CDC25C, BRAF, CDK2, LIMK2, FANCD2, RNF20, INCA1, FANCM, CKAP2,
EGFR, SMAD2, CDC6, NEK2, PLEKHG6, SIAH1, ELK1, ULK1, FADD, NEK7, H2AC4, BRIP1, TP53BP1, NET1, NDC80, MELK, RAD18, KMT2E, RELA, HORMAD1, PRKAA1, PLK2, DBF4, GIT2, MAPK1,
PAK2, SGK1, PRKD1, PPP1CA, MAD2L1, RUNX1, RANGAP1, FANCE, POU1F1, UIMC1, XRCC4, DLG1, NTRK1, PSMA7, KMT2A, FOS, ITPR1, FOXO3, DCLRE1C, TAOK1, MCTS1, NUP98, XRCC6, YY1, NIFK,
RARA, PLCG1, ARHGEF7, WEE1, FOXO6, CETN2, CDK11B, IKBKB, MXD1, PRKCA, H3C1, TOB2, C1QBP, ESPL1, STK4, TEX14, EXO1, CDKN1C, ELAVL1, HIRA, CUEDC2, ZC3HC1, AHR, UBXN1, MAP9,
GPSM2, GTF2I, HORMAD2, NUMB, KIF2C, PRKAA2, AURKAIP1, PLK4, TLK1, SAV1, DCTN1, CDKN1B, CTNNB1, CLIP1, CRKL, SP1, AATF, APC, KCNK18, ATXN10, AKAP12, MMP14, SGO1, CASP9, TRIOBP,
MAK, CRYAB, CIZ1, CCAR1, POLL, MAPT, UBE2A, MYL9, NFKBIA, CDC27, NPM1, SMAD3, NINL, AFAP1L2, AKT1S1, CDKN1A, MYC, TAOK3, CPAP, EP300, TGM2, CRMP1, MAPK7, E2F5, MAP4,
PPP1CC, MAVS, BANP, ODF2, DCK, FOXK2, MAPK9, TWIST1, CDC5L, ZNF420, PIN4, NUAK1, FHIT, LIG3, RBM5, CFL1, CHEK2, DCTN6, PIK3C2A, ATG13, MAP2K6, MAPK6, PRKCZ, CALD1, MRE11,
CCNB1, CUX1, ECT2, CLASP2, MBD3, RPS6, CDK7, HSF1, EYA3, XPA, SKP2, E2F1, EIF5, KRT18, RRN3, PER1, MAP2K1, ACD, NEK11, CDC25B, HIF1A, RAD51, TOPORS, DYNC1LI1, SNCB,
EPHA2, NEK9, PIK3R1, TUBG1, POLH, GSK3A, RBL2, KHDRBS1, PTEN, CEBPB, IKBKG, STK11, CDK3, MYBL1, RCC1, HSP90AA1, SMARCAL1, RAG2, MYBL2, CENPA, MAP3K7, PITPNM1, SMAD1, FBXO31, VCP,
BORA, MCM3, CREBBP, NDEL1, COP1, NCF1, USF1, VAV1, CUL5, AR, STAT3, RNF40, PTK2, POLDIP3, GORASP1, CD79A, PRL, ITGB3, CAV2, UBE2I, PHF8, TSC1, ORC1, MCM2, MDM4,
CAMK2B, WRN, BAD, CSNK1E, TAF7, NFE2L1, PTPN2, H2AC13, RRM2, BEX1, ESR1, PGR, CHEK1, CASP2, CREB1, PNKP, NCOA3, PAK1, PSRC1, ERF, RACGAP1, RAB4A, LEMD3, NUP210, HNRNPU,
NF2, PIK3C3, GJA1, SMC1A, H1-2, LIG1, RBBP8, EMD, NFKB2, PSMB6, WEE2, MKNK1, TERF2, RXRA, ASF1A, ITGB4, ANKRD17, APP, LCP2, H1-5, FANCA, BCLAF1, ATM, MYCN, PDHA1,
KLF11, SYK, TAB1, UBTF, DNM1L, USO1, SPAG5, RIOK2, TP73, BUB1, APLF, LMNB1, AURKB, PCGF6, NABP2, NPAT, PPP1R2, TTC5, AXIN1, RAB11FIP3, VAV3, MED1, KHSRP, SRPK2, PTPN1,
STRADA, GIT1, NUCLEOLIN, EEF2, ID2, CDKN2A, SATB1, MAP3K5, PSIP1, HELB, TFPT, IKZF1, HBP1, JAK2, ATRIP, CDCA2, ELK4, ACIN1, BCL2L1, RASSF1, ATF1, RAN, CDK5, PRKCD, VRK1,
RAD9A, UNG, GRK2, STIP1, BCL3, EIF4E, WWOX, CD19, EIF6, RCHY1, THOC5, NR1I2, CCDC6, PIDD1, HSPA9, CDCA5, PTK2B, ORC2, FAF1, SREBF1, TBX2, LIMK1, KHDRBS3, CDKN2D, NEK6,
GTSE1, BLM, NFATC2, CAMK2A, MAPK3, OPTN, GSK3B, YWHAZ, CDC42, TTK, WDR77, MCM7, PRKCB, CCNA2, JUN, KIZ, FOSL1, CBX3, DIXDC1, PARP10, FOXM1, PRKDC, PARD3, PRDX1, DDI2,
MAGI1, CCNE1, MAPK14, PPP2R5D, BUB3, BRCA2, RGCC, PARN

Set: cell-cycle-proteins
